Compound: NEBIVOLOL HYDROCHLORIDE
Species: Homo sapiens
Database: DGIdb

Targets (4):
- ADRB1 (adrenoceptor beta 1): inhibitor; ChEMBL, GuideToPharmacology, TEND, TTD, TdgClinicalTrial
- ADRB2 (adrenoceptor beta 2): inhibitor; ChEMBL, GuideToPharmacology
- ADRB3 (adrenoceptor beta 3): inhibitor; GuideToPharmacology
- CYP2D6 (cytochrome P450 family 2 subfamily D member 6 (gene/pseudogene)): FDA, PharmGKB
